Disease: X-linked hypophosphatemic rickets
Species: Mus musculus
Database: Rat Genome Database disease ontology annotations
Description: A rickets that has material basis in X-linked mutations in the PHEX gene that lead to increased circulating levels of FGF-23, a phosphate-regulating hormone (phosphatonin), that leads to reduced renal phosphate reabsorption and consequently abnormal bone mineralization.
Identifier: DOID:0050445
Synonyms: FAMILIAL X-LINKED HYPOPHOSPHATEMIC VITAMIN D REFRACTORY RICKETS; XLH; XLHR; X-linked dominant hypophosphatemic rickets; X-linked hypophosphatemia; X-linked vitamin D resistant rickets
Parent terms: is a X-linked dominant disease; is a Familial Hypophosphatemic Rickets
Evidence codes: IAGP association of genotype and phenotype; IEP expression pattern; ISO sequence orthology

Genes annotated directly (4):
- Bglap (bone gamma carboxyglutamate protein): IEP PMID:22573557
- Clcn5 (chloride channel, voltage-sensitive 5): ISO from ClinVar PMID:10469281
- Fam20c (FAM20C, golgi associated secretory pathway kinase): ISO PMID:24710520
- Phex (phosphate regulating endopeptidase homolog, X-linked): IAGP from MouseDO; IAGP PMID:22573557; IAGP PMID:9063736; 4 more
